Organism: Homo sapiens
Source: Human Phenotype Ontology gene annotations

Genes with this phenotype in their diseases (12):
- ANO3 (anoctamin 3): Cranio-cervical dystonia with laryngeal and upper-limb involvement (ORPHA:420485, occasional)
- CACNA1G (calcium voltage-gated channel subunit alpha1 G): Spinocerebellar ataxia type 42 (ORPHA:458803, occasional)
- CARS2 (cysteinyl-tRNA synthetase 2, mitochondrial): Combined oxidative phosphorylation defect type 27 (ORPHA:477774, occasional)
- COL6A3 (collagen type VI alpha 3 chain): Primary dystonia, DYT27 type (ORPHA:464440, frequent)
- COX18 (cytochrome c oxidase assembly factor COX18): Charcot-Marie-tooth disease axonal type 2MM (OMIM:621488, 2/2)
- ITPR1 (inositol 1,4,5-trisphosphate receptor type 1): Spinocerebellar ataxia type 15/16 (ORPHA:98769, frequent)
- LMNB1 (lamin B1): Adult-onset autosomal dominant leukodystrophy (ORPHA:99027, occasional)
- MPZ (myelin protein zero): Charcot-Marie-Tooth disease (OMIM:180800)
- PLA2G6 (phospholipase A2 group VI): autosomal recessive Parkinson disease 14 (OMIM:612953, 1/2)
- PMP22 (peripheral myelin protein 22): Charcot-Marie-Tooth disease (OMIM:180800)
- TSPOAP1 (TSPO associated protein 1): dystonia 22, adult-onset (OMIM:620456, 1/3)
- TUBB4A (tubulin beta 4A class IVa): Primary dystonia, DYT4 type (ORPHA:98805, occasional)

Phenotype: Upper limb postural tremor
A type of tremors that is triggered by holding an arm in a fixed position.
Identifier: HP:0007351
Synonyms: Postural tremor of arms
Parent terms: is a Postural tremor; is a Limb tremor
